Obesity
Homo sapiens, Harmonizome dataset DisGeNET Gene-Phenotype Associations

An eating-related disorder in which excess body fat has accumulated to such an extent that health may be negatively affected. It is commonly defined as a body mass index (weight divided by height squared) of 30 kg/m2 or higher.. A status with BODY WEIGHT that is grossly above the acceptable or desirable weight, usually due to accumulation of excess FATS in the body. The standards may vary with age, sex, genetic or cultural background. In the BODY MASS INDEX, a BMI greater than 30.0 kg/m2 is considered obese, and a BMI greater than 40.0 kg/m2 is considered morbidly obese (MORBID OBESITY). (Experimental Factor Ontology, EFO_0001073)

Link: https://www.disgenet.org/browser/0/1/0/C1832250
Set type: phenotype
Association: gene-phenotype associations curated from genetic association studies
Measurement: genetic association by data aggregation from genome-wide association and other genetic association studies

Genes (88):
TNF, LPL, RETN, LECT2, INSRR, KHDRBS1, CXCL8, RTP4, SPARC, CIDEC, AIP, NR0B2, SPAG8, SGSM3, DYRK1B, KCNQ1, CNBP, LIPC, AGTRAP, JPH3, GPR162, SULT2A1, AHSG, H6PD, SDC3,
CETP, ADIPOQ, MTTP, NR3C1, APOC3, IRS1, GTF2H1, RIT2, USP8, MKRN3, SH2B1, LIPE, AGRP, DCTN4, ALDH1A1, PNPLA2, PPARG, BRD2, RBP4, IL10, HSD11B1, GHRL, EIF2S3, LCN2, FTO,
APOB, MMP9, REN, GRN, LEP, IL6, SPP1, PNPLA3, NUP62, NDN, THBS1, HERC2, POMC, SERPINE1, APOE, RNPC3, CUL4B, FABP2, IGF1, AGT, AGTR1, CH25H, SIRT1, SERPINF1, HMOX1,
HSP90B1, DPP4, NUDC, MAGEL2, NPAP1, SNRPN, ANGPTL4, ADAMTS13, TNFRSF11B, SQSTM1, ADRB3, CRP, SLC5A2
